GO term: external genitalia morphogenesis
Species: Macaca mulatta
Database: Gene Ontology annotations
Description: The process in which the anatomical structures of the external genitalia are generated and organized. The external genitalia are the outer sex organs, such as the penis or vulva in mammals.
Identifier: GO:0035261
Parent terms: is a genitalia morphogenesis
Aspect: biological process
Evidence codes: IEA electronic annotation

Genes annotated directly (1):
- NIPBL (NIPBL cohesin loading factor): involved in, IEA
